Gene list: RPL23A
Species: Saccharomyces cerevisiae
Database: YeastEnrichr library PPI Hubs BioGRID 2018
Set type: interaction partners of the named gene

Genes (76):
NOP7, EFT1, PSE1, RPS5, SNF1, RPL5, RQC1, GFA1, KRR1, UBP3, NOG2, PUF6, GLT1, SSB2, CCT6, STE12, VID24, CCT3, SAM50, SRO9, TIF4631, PSG1, PHO4, GIS2, TIF6,
HSP82, SPC1, CIC1, KAP123, FAP7, BRE5, RPL16A, SCP160, SPT15, BRX1, RPL4B, RPT5, NOP15, BFR1, COX20, PAT1, NOC2, RPN11, SBA1, MAK5, SLF1, BCP1, RPL6A, RPF2, EFG1,
RKM1, VID30, DHH1, ARX1, DSN1, ASC1, URA2, LOC1, PTC5, NMD3, SSA4, TRM112, TMA108, NOC4, NIP7, TMA46, RLP7, LTE1, NAB2, RMP1, SDD3, PUF2, RKR1, SSC1, FIN1,
RPN1
